SALL1 (Homo sapiens): relations recorded in MSigDB transcription factor motif sets

SALL1 has its expression controlled by ALX1; CDC5L; CEBPA; CEBPG; CUX1; E2F1; E4F1; ELF2; FOXN1; GATA1; GATA2; GATA3; GFI1; GTF2A1; GTF2A2; GTF3A; HOXA3; ITGAL; LEF1; LMO2; MAX; MAZ; MEF2A; MSX1; MTF1.
SALL1 has its expression controlled by MYC; MYOG; NF1; NHLH1; ONECUT1; PAX4; PBX1; PITX2; POU1F1; POU2F1; POU3F2; RELA; REPIN1; SP1; SREBF1; STAT1; TFAP4; TFCP2; TFDP1; TRAF4; VDR; VSX1; ZBTB14; ZIC1.